# palatal

Organism: Homo sapiens
Source: Harmonizome dataset GeneRIF Biological Term Annotations
Set type: biological term
Association: gene-biological term associations from literature-supported statements describing functions of genes
Measurement: association by literature curation

Genes (10):
MAFB WNT9A SPP1 MUC5B MYC POLG TGFB3 BMP4 MID1 GFAP
